chemical synaptic transmission (GO:0007268)
Caenorhabditis elegans, WormEnrichr library GO Biological Process 2018

Set type: genes annotated to a Gene Ontology biological process

Genes (96):
gar-3, lgc-55, lgc-53, lgc-20, vglu-3, ace-2, lev-1, unc-64, dlg-1, let-413, lnp-1, lgc-52, kcc-1, lgc-5, dop-6, lgc-50, lgc-47, unc-63, lgc-24, lgc-8, lgc-54, rab-3, lgc-32, glr-3, cup-4,
lgc-56, pbo-5, lgc-41, glr-6, lgc-42, lgc-40, cle-1, lgc-36, dop-2, lgc-26, cab-1, lgc-37, lgc-9, dyb-1, dop-1, glr-4, acc-1, acc-2, lgc-44, mics-1, avr-14, lgc-7, gab-1, abts-1, nud-1,
pgk-1, glr-8, mod-1, eat-18, lgc-31, lgc-27, lgc-48, kcc-3, glr-5, lgc-46, lgc-35, nud-2, lgc-34, lgc-4, lgc-58, lgc-30, kcc-2, lgc-51, lgc-21, aex-3, lgc-1, dop-5, rimb-1, unc-75, ehs-1,
lgc-57, lgc-45, lgc-25, exp-1, gar-1, glr-1, lgc-28, lgc-43, dop-4, lgc-29, lgc-39, avr-15, lgc-6, lgc-38, lgc-49, dys-1, vglu-2, gar-2, sec-8, pbo-6, lgc-23
